# farnesyl diphosphate metabolic process

Organism: Xenopus tropicalis
Source: Gene Ontology annotations
Aspect: biological process
Evidence codes: IBA biological aspect of ancestor; IEA electronic annotation

The chemical reactions and pathways involving farnesyl diphosphate, an intermediate in carotenoid, sesquiterpene, squalene and sterol biosynthesis, as well as a substrate in protein farnesylation.

Genes annotated directly (1):
- fdft1 (farnesyl-diphosphate farnesyltransferase 1): acts upstream of or within, IEA | involved in, IBA

Further genes annotated to more specific terms (1):
fdps

Identifier: GO:0045338
Synonyms: farnesyl diphosphate metabolism
Parent terms: is a phospholipid metabolic process; is a terpenoid metabolic process
Child terms with annotated genes: trans, trans-farnesyl diphosphate biosynthetic process (1)
